Organism: Bos taurus
Source: Gene Ontology annotations
Aspect: biological process
Evidence codes: IBA biological aspect of ancestor

Genes annotated directly (1):
- ACADS (acyl-CoA dehydrogenase short chain): involved in, IBA

GO term: butyrate catabolic process
The chemical reactions and pathways resulting in the breakdown of butyrate, the anion of butyric acid.
Identifier: GO:0046359
Synonyms: butanoic acid breakdown; butanoic acid catabolic process; butanoic acid catabolism; butanoic acid degradation; butyrate breakdown; butyrate catabolism
Parent terms: is a butyrate metabolic process; is a short-chain fatty acid catabolic process
